Organism: Homo sapiens
Source: ChEA3 tissue library, all tissues
Content: genes co-expressed with the factor in samples of this tissue

Co-expressed genes (300):
RP11-274J2.1 HMGB3P17 RP11-534L6.3 LIPJ NLRP6 FBH1 ICOS VPS33A BRF2 EWSR1 RIC8A PROZ POFUT4 LCK CTD-2207O23.3 MICAL1 R3HCC1L RPL15P1 TRAPPC6B WNT7A VCPIP1 RASSF7 METTL18 USP16 NFATC3
REEP4 TMEM222 LIMD2 SDHA AP1M1 CTB-50E14.5 RP11-1074O12.1 CYP2R1 NUP160 CNOT6L FAM234A DNAAF6 SDHAP3 FOXO1 RP3-375P9.2 PSMD2 RP1-140K8.2 TSG101 RP11-506B6.7 SSPOP ZFAND2B CNBP EMC2 PIGBOS1 DNTTIP2
NAGK RP11-182J1.14 ZNF511 YRDC C8orf76 RP11-357G3.2 OVCA2 TRAV20 BCL7B ZMYND8 PTPN2 FCSK CD5 COQ10B MRPL15 CD320 TULP4 RP11-104G3.2 TSC22D3 GGPS1 GOLGA2P11 CFAP410 RP11-291L22.9 SLC7A13 CTD-2576F9.1
FSTL4 POLE4 BATF TGDS RP11-810P12.1 MAGIX COIL DERL3 CCDC192 EIF3G SYT15 ADA UQCRFS1P1 RP11-624J6.2 BTBD6 PA2G4P3 AKR1B1P1 VIPR2 TAF3 ZNF90P3 SLC44A1 AP3B1 RP11-111F5.5 ADSL ABCF3
CNOT6LP1 TBX6 COA4 IRF7 FBXL4 BTBD6P1 KIAA0586 ANKRD62 ELAVL1 ITK SIN3A OR7E162P TINCR DDX50P1 CTD-2550O8.5 MAP2K1 SPACA7 PNRC1 SNX29P2 MRPL1 RPL23AP31 RP11-532L16.1 NAE1 SRA1 HSBP1L1
VPS26A PSMD7P1 RP13-580B18.1 PRKAR1AP1 RP11-397G17.1 PANO1 RP11-795H16.2 INSC SLC19A4P SLC22A11 RP11-252A24.2 TRIM22 GPS2 SERTAD4 STIP1P3 ZNF726 YWHAQP5 ELMO1 RP11-452D2.2 DEPDC5 MUC15 STX8 AC005176.2 RPL23AP93 PARPBP
TRIM73 COPS5 DGKE GTF2H1 MDS2 OPRD1 HPS1 STYX CASP4 AC013474.4 COA6 RP11-21G15.1 BAX AC007325.1 HRH4 CLEC4M TAF11 CTC-484M2.1 CHIAP2 BTG1P1 VPS26AP1 USP8P1 AKIRIN1 SH2D4A DAND5
RP11-475I24.9 RP11-9L18.2 RP1-159M24.1 RP11-455G16.1 SIGLEC15 UBXN11 EEF1GP3 OTUB1 WHAMM RP11-52B19.10 MRPL16 MICD SPMIP8 FAM9B TCF23 PAAF1 CARD14 ARL14EP RP11-406H23.5 FAM120AOS RP11-44D5.1 SNTG1 RAB27A TGM5 ZNF20
RP11-887P2.3 PAX4 RP11-570L14.1 RP13-198D9.4 RP11-404O13.4 NOA1 AC013399.3 RPS2P6 RP1-34B20.4 DECR1 GTSE1 RPL21P43 SLC25A51 CTB-50L17.14 PTPN2P2 ADAM5 CNR2 PSMC5 C6orf163 PDE4C C10orf53 ITM2B FAM161A RP11-567G24.1 ITGB1P1
GSDMB E2F5 VPS26BP1 NXNL2 POLR2I LSM3 PLEKHG3 GBP6 GABARAP PTPN2P1 PHC2 XKR5 RP11-211N8.3 PA2G4 RP11-583F2.1 MED19 AP000354.2 CKLF ZNF595 ENPP6 AC006335.11 MICOS13 ARHGEF18 PSMA3 ANKRD19P
AFG2A EIF2S2 FMO9P MRPL4 DYNLT2 PCBP2P1 AC006033.22 LRRD1 RP11-586D19.1 ZNF23 SLC16A4 MRPL14 RP11-208P4.1 GPR4 API5 PGAM1P6 BOLA2 IKZF4 MYL6 ZNF321P CCDC27 CLPX TRAF7 RP11-482L11.1 NPM1P12
HSPD1P6 FHL3 ARHGAP42P5 PTGR2 MYLIP HNRNPA1P72 RND1 PCMT1 ART4 UQCRFS1 RAET1E H4C8 GAPDHP25 LRRN4CL NKPD1 CRPPA AL353662.1 RALY LA16C-431H6.6 SHISA5 CTD-2554C21.2 CRB1 TLE3 RP1-274L7.4 DDX5

Transcription factor: ZNF77 (zinc finger protein 77)
